# GOBP_THYMOCYTE_MIGRATION

Organism: Mus musculus
Source: MSigDB 2026.2.Mm, GO biological process

thymocyte migration

Members (7):
Aire, Ccr2, Adam8, Ccl20, Ccr7, Ccr6, Xcl1

Exact source: GO:0072679
